# regulation of cardiac muscle cell membrane potential

Organism: Homo sapiens
Source: Harmonizome dataset GO Biological Process Annotations
Set type: biological process
Association: gene-biological process associations from curated gene annotations
Measurement: association by literature curation

Any process that modulates the establishment or extent of a membrane potential in a cardiac muscle cell (a cardiomyocyte). A membrane potential is the electric potential existing across any membrane arising from charges in the membrane itself and from the charges present in the media on either side of the membrane. (Gene Ontology, GO_0086036)

Genes (8):
- ANK2 (ankyrin 2)
- ATP2A2 (ATPase sarcoplasmic/endoplasmic reticulum Ca2+ transporting 2)
- EHD3 (EH domain containing 3)
- FXYD1 (FXYD domain containing ion transport regulator 1)
- PLN (phospholamban)
- SLC8B1 (solute carrier family 8 member B1)
- SLC9A1 (solute carrier family 9 member A1)
- TRDN (triadin)

Link: http://amigo.geneontology.org/amigo/term/GO:0086036
